stress-induced childhood-onset neurodegeneration with variable ataxia and seizures
Danio rerio, Alliance of Genome Resources disease annotations

A neurodegenerative disease characterized by variable ataxia and seizures, has material basis in homozygous mutation in the ADPRHL2 gene on chromosome 1p34, and has symptom seizures, muscle weakness, giat ataxia, impaired speech, hearing loss, and cerebellar atrophy.

Identifier: DOID:0070352
Synonyms: ADPRHL2-RELATED DISORDER; ADPRS-RELATED CONDITION; CONDSIAS; NEURODEGENERATION, CHILDHOOD-ONSET, STRESS-INDUCED, WITH VARIABLE ATAXIA AND SEIZURES
Parent terms: is a autosomal recessive disease; is a neurodegenerative disease; is a epilepsy; is a Ataxia
Evidence codes: IEA electronic annotation

Associated genes (1):
- adprs (ADP-ribosylserine hydrolase): implicated via orthology, IEA based on ADPRS (Hsa)
